microRNA set: RCSD1
Species: Homo sapiens
Database: miEAA, NPInter mature

microRNAs (4):
hsa-miR-26a-2-3p hsa-miR-4465 hsa-miR-1297 hsa-miR-26b-3p
